Factor: ATF2 (activating transcription factor 2) (part 4 of 5)
Species: Homo sapiens
Database: GTRD 20.06
Method: at least one ChIP-seq meta-cluster of the factor in the promoter, -1000 to +100 bp from the transcription start site

Bound genes, continued:
MAGIX, MAGOH, MAGOH-DT, MAGOHB, MAGT1, MAIP1, MAK16, MAL2, MALAT1, MALL, MALSU1, MALT1, MAML2, MAMLD1, MAN1A1, MAN1B1, MAN1B1-DT, MAN2A2, MAN2C1, MANBA, MANBAL, MANF, MAOA, MAP1B, MAP1LC3A,
MAP1LC3B, MAP1S, MAP2, MAP2K1, MAP2K2, MAP2K4P1, MAP2K5, MAP2K6, MAP2K7, MAP3K11, MAP3K12, MAP3K13, MAP3K14, MAP3K21, MAP3K3, MAP3K4-AS1, MAP3K7, MAP3K8, MAP3K9, MAP3K9-DT, MAP4, MAP4K1, MAP4K2, MAP4K3-DT, MAP4K5,
MAP7D1, MAP9, MAPDA, MAPK1, MAPK10, MAPK10-AS1, MAPK14, MAPK1IP1L, MAPK6, MAPK6-DT, MAPK8, MAPK8IP3, MAPKAP1, MAPKAPK3, MAPKAPK5, MAPKAPK5-AS1, MAPKAPK5P1, MAPKBP1, MAPRE1, MAPRE2, MARCHF1, MARCHF10, MARCHF3, MARCHF4, MARCHF5,
MARCHF6, MARCHF6-DT, MARCHF7, MARCHF8, MARCHF9, MARF1, MARK3, MARK3P1, MARK4, MARS1, MARVELD1, MARVELD3, MASP1, MAST2, MAST3, MAST4, MASTL, MAT2A, MAT2B, MATCAP1, MATCAP2, MATK, MATN2, MATR3, MAX,
MAZ, MB21D2, MBD1, MBD2, MBD3, MBD4, MBD5, MBD6, MBIP, MBLAC2, MBOAT7, MBP, MBTD1, MBTPS1, MBTPS2, MCAM, MCAT, MCC, MCCC1, MCCC2, MCEE, MCF2L, MCF2L2, MCFD2, MCL1,
MCM10, MCM2, MCM5, MCM6, MCM7, MCM8, MCM8-AS1, MCM9, MCMBP, MCMDC2, MCOLN1, MCPH1, MCRS1, MCTP1, MCTS2, MCU, MDC1, MDFIC, MDH1, MDH1B, MDH2, MDK, MDM2, MDM4, MDN1,
MDP1, ME2, MEA1, MEAF6, MEAK7, MECOM, MECR, MED1, MED10, MED11, MED12, MED12L, MED13, MED13L, MED14, MED15, MED16, MED17, MED18, MED19, MED20, MED21, MED22, MED23, MED24,
MED25, MED26, MED27, MED28, MED28-DT, MED29, MED30, MED31, MED4, MED6, MED8, MEF2A, MEF2C, MEF2C-AS2, MEF2D, MEG3, MEGF10, MEGF11, MEI1, MEIOB, MEIOC, MEMO1, MEMO1P4, MEN1, MEPCE,
MESD, MEST, MET, METAP1, METAP2, Metazoa_SRP, METTL1, METTL13, METTL14, METTL14-DT, METTL15, METTL16, METTL17, METTL18, METTL21A, METTL22, METTL23, METTL25, METTL25B, METTL2A, METTL2B, METTL4, METTL6, METTL8, METTL9,
MEX3A, MEX3B, MEX3C, MFAP1, MFAP3, MFF, MFF-DT, MFGE8, MFHAS1, MFN1, MFN2, MFSD1, MFSD11, MFSD2A, MFSD6, MFSD6L, MGA, MGARP, MGAT1, MGAT2, MGAT4C, MGAT5, MGLL, MGME1, MGMT,
MGP, MGRN1, MGST1, MGST2, MGST3, MIA2, MIA2-AS1, MIA3, MIAT, MIATNB, MICA, MICAL2, MICAL3, MICALL1, MICB, MICOS10, MICOS10-DT, MICOS13, MICU2, MICU3, MID1IP1, MIDEAS, MIDN, MIEF1, MIEF2,
MIER1, MIF, MIF4GD, MIF4GD-DT, MIGA1, MIGA2, MIIP, MILIP, MIMS1, MIMT1, MINCR, MINDY1, MINDY2, MINDY2-DT, MIOS, MIPEP, MIPEPP3, MIPOL1, MIR106B, MIR1207, MIR124-2HG, MIR124-3, MIR1245B, MIR1273C, MIR1289-2,
MIR1302-3, MIR130AHG, MIR132, MIR135B, MIR138-2, MIR141, MIR1471, MIR148B, MIR153-1, MIR1538, MIR17HG, MIR181A2, MIR181A2HG, MIR191, MIR1915, MIR1915HG, MIR194-1, MIR194-2HG, MIR196A1, MIR199A2, MIR200C, MIR200CHG, MIR2113HG, MIR212, MIR221,
MIR223HG, MIR22HG, MIR23A, MIR25, MIR27A, MIR28, MIR298, MIR301B, MIR30E, MIR3124, MIR3142HG, MIR3143, MIR3158-2, MIR3163, MIR3178, MIR3180-4, MIR3180-5, MIR3181, MIR3188, MIR3189, MIR3193, MIR3201, MIR320A, MIR34AHG, MIR3612,
MIR3613, MIR365A, MIR3662, MIR3667HG, MIR3681HG, MIR378D2HG, MIR3912, MIR3913-1, MIR3918, MIR3928, MIR3929, MIR3945HG, MIR3976HG, MIR4258, MIR4268, MIR4270, MIR4281, MIR4287, MIR4300, MIR4303, MIR4307HG, MIR4425, MIR4435-2HG, MIR4437, MIR4449,
MIR4452, MIR4453HG, MIR4470, MIR4473, MIR4479, MIR4482, MIR4493, MIR449C, MIR4505, MIR4510, MIR4512, MIR4519, MIR451B, MIR4520-2, MIR4522, MIR4526, MIR4530, MIR4531, MIR4638, MIR4661, MIR4672, MIR4674, MIR4697HG, MIR4727, MIR4733,
MIR4734, MIR4753, MIR4754, MIR4757, MIR4783, MIR4801, MIR4999, MIR5087, MIR5091, MIR5093, MIR5188, MIR5191, MIR5194, MIR548AE1, MIR548AL, MIR548AT, MIR548V, MIR548XHG, MIR556, MIR5581, MIR567, MIR5689HG, MIR5695, MIR5696, MIR570,
MIR5700, MIR5704, MIR583HG, MIR592, MIR598, MIR607, MIR6077, MIR6083, MIR6089, MIR615, MIR6165, MIR620, MIR638, MIR6508, MIR651, MIR670HG, MIR6718, MIR6730, MIR6745, MIR6774, MIR6781, MIR6790, MIR6813, MIR6854, MIR7-3,
MIR7-3HG, MIR7111, MIR7160, MIR762HG, MIR7702, MIR7845, MIR8054, MIR8056, MIR8059, MIR8074, MIR8087, MIR885, MIR9-1HG, MIR9-3HG, MIR93, MIR933, MIR98, MIRLET7I, MIS12, MIS18A, MIS18BP1, MISFA, MITD1, MITF, MIX23,
MKLN1, MKNK1, MKNK2, MKRN1, MKRN2, MKRN2OS, MKS1, MLEC, MLF1, MLF1-DT, MLF2, MLH1, MLH3, MLLT10, MLLT11, MLLT3, MLLT6, MLST8, MLX, MLXIP, MLXIPL, MMAB, MMACHC, MMADHC, MMP11,
MMP15, MMP24OS, MMS19, MMS22L, MMUT, MNAT1, MND1, MNDA, MNS1, MNT, MOAP1, MOB1A, MOB3A, MOB4, MOCS2, MOCS2-DT, MOCS3, MOGS, MON1A, MON1B, MORC1, MORC2, MORC3, MORF4L1, MORF4L2,
MORN1, MORN2, MORN3, MORN5, MOSPD3, MOV10L1, MPC2, MPDU1, MPDU1-AS1, MPG, MPHOSPH10, MPHOSPH10P1, MPHOSPH6, MPHOSPH9, MPI, MPLKIP, MPND, MPO, MPP7, MPRIP, MPV17, MPV17L2, MPZL1, MPZL3, MRE11,
MRFAP1, MRFAP1L2, MRGPRF, MRI1, MRM1, MRM2, MRM3, MRNIP, MRNIP-DT, MROCKI, MROH1, MROH2A, MROH3P, MRPL1, MRPL10, MRPL11, MRPL12, MRPL13, MRPL15, MRPL16, MRPL17, MRPL18, MRPL19, MRPL2, MRPL20,
MRPL20-AS1, MRPL21, MRPL22, MRPL24, MRPL27, MRPL28, MRPL3, MRPL30, MRPL32, MRPL33, MRPL34, MRPL35, MRPL36, MRPL37, MRPL38, MRPL39, MRPL4, MRPL40, MRPL42, MRPL44, MRPL45, MRPL46, MRPL47, MRPL48, MRPL49,
MRPL50, MRPL53, MRPL54, MRPL55, MRPL57, MRPL58, MRPL9, MRPS11, MRPS12, MRPS14, MRPS15, MRPS17, MRPS18A, MRPS18B, MRPS18C, MRPS2, MRPS21, MRPS22, MRPS23, MRPS24, MRPS25, MRPS27, MRPS28, MRPS30, MRPS30-DT,
MRPS31, MRPS31P5, MRPS33, MRPS34, MRPS35, MRPS7, MRPS9, MRRF, MRS2, MRTFA, MRTFB, MRTO4, MS4A1, MS4A14, MS4A6A, MS4A6E, MS4A7, MSANTD2, MSANTD2-AS1, MSANTD4, MSC-AS1, MSH2, MSH3, MSH4, MSH5,
MSH5-SAPCD1, MSH6, MSI1, MSI2, MSL2, MSL3, MSL3P1, MSMO1, MSRB1, MST1, MST1L, MST1R, MSTO1, MT-RNR1, MT-TF, MT1A, MT1E, MT1F, MT1G, MT1X, MT2A, MTA2, MTA3, MTARC1, MTARC2,
MTBP, MTCH2, MTCL1, MTCL2, MTCL3, MTCO1P3, MTCO3P35, MTCO3P47, MTCP1, MTDH, MTERF1, MTERF2, MTERF3, MTERF4, MTF1, MTF2, MTFR1, MTFR1L, MTFR2, MTG1, MTG2, MTHFD1, MTHFD1L, MTHFD2, MTHFD2L,
MTHFD2P1, MTHFS, MTHFSD, MTIF2, MTIF3, MTLN, MTM1, MTMR1, MTMR12, MTMR14, MTMR2, MTMR8, MTMR9, MTMR9LP, MTNAP1, MTND1P11, MTND1P25, MTND2P30, MTND3P6, MTND4P9, MTO1, MTOR, MTPN, MTR, MTREX,
MTRF1, MTRFR, MTSS1, MTTP, MTURN, MTUS1, MTX1, MTX2, MTX3, MUC1, MUC12, MUC12-AS1, MUC13, MUC19, MUCL1, MUCL3, MUS81, MUSK, MUTYH, MVD, MVK, MVP, MX1, MX2, MXD1,
MXD3, MXI1, MXRA8, MYADM, MYB, MYBBP1A, MYC, MYCBP2, MYCBPAP, MYCL, MYCNUT, MYD88, MYEF2, MYEOV, MYG1, MYH10, MYH15, MYH9, MYH9-DT, MYL11, MYL12-AS1, MYL12A, MYL12B, MYL5, MYL6,
MYL6B, MYL6B-AS1, MYLIP, MYNN, MYO10, MYO15B, MYO16, MYO18A, MYO18B, MYO19, MYO1A, MYO1B, MYO1C, MYO1D, MYO1E, MYO1F, MYO1G, MYO3B-AS1, MYO5B, MYO5C, MYO7B, MYO9A, MYO9B, MYOF, MYORG,
MYOZ3, MYPOP, MYSM1, MYT1, MYT1L, MZB1, MZF1, MZT1, MZT2A, MZT2B, N4BP1, N4BP2, N4BP2L1, N4BP2L2, NAA15, NAA16, NAA25, NAA30, NAA35, NAA38, NAA40, NAA50, NAA50P2, NAA60, NAA80,
NAAA, NAALADL2, NAB2, NABP1, NABP2, NACA, NACAD, NADK, NADK2, NAE1, NAF1, NAGA, NAGK, NAGLU, NAGPA, NAIF1, NAMPT, NAMPT-AS1, NANOS3, NANP, NANS, NAP1L1, NAP1L1P1, NAPA, NAPEPLD,
NAPRT, NAPSB, NARS1, NARS2, NAT1, NAT10, NAT14, NAT2, NAV1, NAV2, NAV3, NAXE, NBAS, NBEA, NBEAL1, NBEAL2, NBN, NBPF1, NBPF11, NBPF12, NBPF25P, NBPF3, NBR1, NBR2, NCAM1,
NCAM1-AS2, NCAPD3, NCAPG, NCAPG2, NCAPGP2, NCAPH, NCAPH2, NCBP1, NCBP2, NCBP2AS2, NCBP3, NCDN, NCEH1, NCF2, NCF4, NCK1, NCK1-DT, NCKAP5, NCKAP5L, NCKIPSD, NCLN, NCOA1, NCOA2, NCOA3, NCOA4,
NCOA6, NCOA7, NCOR1, NCOR2, NCSTN, NDC1, NDC80, NDE1, NDEL1, NDOR1, NDRG1, NDRG2, NDRG4, NDST2, NDST4, NDUFA10, NDUFA11, NDUFA12, NDUFA13, NDUFA2, NDUFA3, NDUFA5, NDUFA6, NDUFA6-DT, NDUFA7,
NDUFA9, NDUFAB1, NDUFAF1, NDUFAF2, NDUFAF3, NDUFAF4, NDUFAF5, NDUFAF6, NDUFAF7, NDUFB1, NDUFB2, NDUFB3, NDUFB4, NDUFB5, NDUFB6, NDUFB7, NDUFB8, NDUFB9, NDUFC1, NDUFC2, NDUFC2-KCTD14, NDUFS1, NDUFS2, NDUFS3, NDUFS4,
NDUFS5, NDUFS6, NDUFS7, NDUFS8, NDUFV1, NDUFV1-DT, NDUFV2, NDUFV2-AS1, NDUFV3, NEAT1, NEBL, NECAB1, NECAB3, NECAP1, NECAP2, NECTIN2, NECTIN3, NECTIN4, NEDD1, NEDD4, NEDD4L, NEDD8, NEDD8-MDP1, NEFHP2, NEIL1,
NEIL2, NEIL3, NEK1, NEK11, NEK2, NEK2-DT, NEK4, NEK6, NEK8, NEK9, NELFA, NELFB, NELFCD, NELFE, NELL1, NEMF, NEMP1, NEO1, NEPRO-AS1, NET1, NETO2, NEU1, NEURL1-AS1, NEURL2, NEURL4,
NEUROD4, NEUROD6, NF1, NF2, NFASC, NFAT5, NFATC1, NFATC2, NFATC2IP, NFATC4, NFE2L1, NFE2L1-DT, NFE2L2, NFIA, NFIA-AS1, NFIB, NFIC, NFILZ, NFIX, NFKB1, NFKB2, NFKBIA, NFKBIB, NFKBID, NFKBIE,
NFKBIL1, NFKBIZ, NFU1, NFX1, NFXL1, NFYA, NFYB, NFYC, NGDN, NGLY1, NGRN, NHEJ1, NHLRC1, NHLRC2, NHP2, NIBAN2, NIBAN3, NICN1, NIF3L1, NIFK, NIFK-AS1, NIN, NINJ1, NIP7, NIPA2,
NIPSNAP2, NIPSNAP3A, NIT1, NKAP, NKAPD1, NKAPP1, NKILA, NKIRAS1, NKIRAS2, NKRF, NKTR, NLE1, NLGN2, NLK, NLRC4, NLRC5, NLRP1, NLRP4, NLRX1, NMB, NMBR, NMD3, NME1, NME1-NME2, NME2,
NME5, NME6, NMNAT1, NMNAT3, NMRAL1, NMRK1, NMRK2, NMT1, NMT2, NNT, NOA1, NOAZFP, NOB1, NOC2L, NOC3L, NOC4L, NOCT, NOD1, NOL10, NOL11, NOL12, NOL3, NOL4, NOL6, NOL7,
NOL9, NOLC1, NOM1, NONO, NOP10, NOP14, NOP16, NOP2, NOP53, NOP56, NOP58, NOP9, NOPCHAP1, NORAD, NOS1, NOS3, NOSIP, NOSTRIN, NOTCH1, NOTCH4, NOX4, NOX4P1, NOXA1, NOXO1, NPAS1,
NPAT, NPC1, NPC2, NPDC1, NPHP1, NPHP3, NPHP3-ACAD11, NPHP3-AS1, NPL, NPM1, NPM1P36, NPNT, NPPB, NPPC, NPR1, NPRL2, NPRL3, NPTN, NPW, NPY1R, NQO1, NQO1-DT, NQO2, NR0B2, NR1D2,
NR1H2, NR1H3, NR1H5P, NR1I3, NR2C1, NR2C2, NR2C2AP, NR2E1, NR2F1, NR2F1-AS1, NR2F2, NR2F2-AS1, NR3C1, NR3C2, NR4A1, NR4A2, NR4A3, NR5A2, NR6A1, NRAD1, NRAV, NRBF2, NRBP1, NRCAM, NRDC,
NRDE2, NREP, NRF1, NRG1, NRG1-IT3, NRG4, NRIP3, NRIP3-DT, NRL, NRN1, NRN1L, NRP1, NRP2, NRXN1, NRXN1-DT, NRXN3, NSA2, NSD1, NSD2, NSD3, NSF, NSFL1C, NSL1, NSMAF, NSMCE1,
NSMCE1-DT, NSMCE2, NSMCE3, NSMF, NSRP1, NSUN2, NSUN3, NSUN4, NSUN6, NSUN7, NT5C, NT5C1B, NT5C1B-RDH14, NT5C2, NT5C3A, NT5DC2, NT5DC4, NTAN1P2, NTAN1P3, NTAQ1, NTMT1, NTMT2, NTNG2, NTPCR, NTRK1,
NTRK3, NTRK3-AS1, NTS, NUAK2, NUBP1, NUBPL, NUCB1, NUCB2, NUCKS1, NUCLEOLIN, NUDC, NUDCD1, NUDCD2, NUDCD3, NUDT1, NUDT12, NUDT13, NUDT16, NUDT16-DT, NUDT18, NUDT21, NUDT22, NUDT3, NUDT4, NUDT5,
NUDT6, NUDT7, NUDT8, NUDT9, NUF2, NUFIP1, NUFIP2, NUMA1, NUMBL, NUP107, NUP133, NUP153, NUP155, NUP160, NUP188, NUP205, NUP210L, NUP214, NUP35, NUP37, NUP42, NUP43, NUP50, NUP50-DT, NUP54,
NUP58, NUP62, NUP85, NUP88, NUP93, NUP93-DT, NUP98, NUPR1, NUS1, NUTF2, NUTM1, NUTM2A-AS1, NWD1, NXF1, NXN, NXT1, NXT2, OARD1, OAS2, OAT, OAZ1, OAZ2, OAZ3, OBI1, OBSL1,
OCEL1, OCIAD1, OCIAD2, OCLN, ODAD1, ODAD2, ODAD3, ODAD4, ODC1, ODF1, ODF2, ODF2L, ODR4, OFD1, OGA, OGDH, OGDHL, OGFOD1, OGFOD2, OGG1, OGT, OIP5-AS1, OLA1, OLFM3, OLFML2B,
OLIG2, OLMALINC, OMA1, OOSP4B, OPA1, OPA3, OPALIN, OPN3, OR10X1, OR13C2, OR1L3, OR2G1P, OR2J4P, OR2Q1P, OR2W4P, OR3A4P, OR4C5, OR4K14, OR4K5, OR51B6, OR51E2, OR51G1, OR51J1, OR51V1, OR52K1,
OR52N1, OR5H4P, OR5H5P, OR5M11, OR6C2, OR6M3P, OR7E106P, OR7E158P, OR7E28P, OR7E46P, OR8G3, OR9L1P, ORAI1, ORAI3, ORC1, ORC2, ORC3, ORC4, ORC5, ORMDL1, ORMDL1P1, ORMDL2, ORMDL3, OS9, OSBP,
OSBP2, OSBPL10, OSBPL10-AS1, OSBPL11, OSBPL3, OSBPL9, OSCP1, OSER1, OSER1-DT, OSGEP, OSGEPL1, OSGEPL1-AS1, OSGIN2, OSM, OSR2, OST4, OSTF1, OSTM1, OTOA, OTOF, OTUB1, OTUB2, OTUD4, OTUD5, OTUD7A,
OTUD7B, OTULIN, OTULIN-DT, OTULINL, OTX1, OVCA2, OVOS2P, OXA1L, OXA1L-DT, OXCT1, OXNAD1, OXR1, OXSM, OXSR1, P2RX3, P2RX5, P2RX7, P2RY1, P2RY11, P2RY12, P2RY2, P2RY8, P3H1, P3H2, P3H3,
P4HA1, P4HA2, P4HB, P4HTM, PA2G4, PAAF1, PABIR1, PABIR2, PABIR3, PABPC1, PABPC1L, PABPN1, PACC1, PACRG, PACRGL, PACSIN2, PACSIN3, PADI1, PADI4, PAEP, PAF1, PAFAH1B1, PAFAH1B2, PAFAH1B3, PAFAH2,
PAH, PAICS, PAIP2, PAIP2B, PAK1, PAK1IP1, PAK3, PALB2, PALD1, PALLD, PALM, PALMD, PALS1, PALS2, PAM, PAM16, PAMR1, PAN2, PAN3, PANK1, PANK1-AS1, PANK2, PANK3, PANX1, PAPOLA,
PAPOLG, PAPSS1, PAQR4, PAQR9, PAQR9-AS1, PARAIL, PARD6A, PARGP1, PARK7, PARL, PARM1, PARN, PARP1, PARP10, PARP12, PARP16, PARP2, PARP3, PARP6, PARP8, PARPBP, PARS2, PARVB, PASK, PATL1,
PATL1-DT, PATL2, PAWR, PAX6, PAX8-AS1, PAXBP1, PBK, PBRM1, PBX1, PBX2, PBX3, PC, PCAT7, PCBD1, PCBD2, PCBP1, PCBP1-AS1, PCBP2, PCBP4, PCCA, PCCB, PCDH1, PCDH15, PCDH17, PCDHA3,
PCDHA4, PCDHAC2, PCDHB13, PCDHB15, PCDHB18P, PCDHB2, PCDHB7, PCDHGA10, PCDHGA11, PCDHGB7, PCED1A, PCED1B, PCED1B-AS1, PCGF1, PCGF2, PCGF3-AS1, PCGF5, PCGF6, PCID2, PCIF1, PCK1, PCK2, PCLAF, PCM1, PCNA,
PCNP, PCNT, PCNX3, PCNX4, PCNX4-DT, PCOLCE, PCP4, PCSK2, PCSK4, PCSK7, PCSK9, PCTP, PCYT1A, PCYT1B, PCYT2, PDAP1, PDCD1, PDCD10, PDCD11, PDCD1LG2, PDCD2, PDCD4, PDCD5, PDCD6, PDCD6IP,
PDCD6IPP2, PDCD7, PDCL, PDCL2P2, PDCL3, PDCL3P6, PDE11A, PDE1A, PDE1B, PDE2A, PDE4A, PDE4B, PDE4C, PDE4D, PDE4DIPP6, PDE5A, PDE6D, PDE7A, PDE7B, PDE7B-AS1, PDE8A, PDE9A, PDF, PDGFA, PDHA1,
PDHB, PDHX, PDIA4, PDIA6, PDIK1L, PDK1, PDLIM1P2, PDLIM3, PDLIM4, PDLIM5, PDLIM7, PDP1, PDP2, PDS5A, PDSS1, PDSS2, PDXK, PDYN-AS1, PDZD11, PDZD2, PDZD7, PDZD8, PDZK1, PEA15, PEAK1,
PEAR1, PEBP4-AS1, PECR, PEDS1, PEDS1-UBE2V1, PEF1, PEG3, PELI1, PELI3, PELP1, PELP1-DT, PEMT, PEPD, PER1, PES1, PET100, PET117, PEX1, PEX10, PEX11A, PEX11B, PEX11G, PEX12, PEX19, PEX2,
PEX3, PEX5L-AS2, PEX6, PEX7, PFAS, PFDN1, PFDN2, PFDN5, PFDN6, PFKFB2, PFKFB3, PFKFB3-AS1, PFKFB4, PFKL, PFKM, PFN1, PFN2, PFN3, PFN4, PGAM5, PGAP1, PGAP2, PGAP4, PGBD1, PGBD3P1,
PGBD4, PGD, PGGT1B, PGK1, PGLS, PGLS-DT, PGM2, PGM2L1, PGM3, PGP, PGPEP1, PGRMC2, PGS1, PHACTR1, PHACTR3, PHACTR4, PHAF1, PHB1, PHB2, PHC2, PHC3, PHETA2, PHF1, PHF10, PHF12,
PHF14, PHF19, PHF2, PHF20, PHF23, PHF24, PHF3, PHF5A, PHF6, PHF7, PHF8, PHIP, PHLDA1, PHLDB1, PHLDB2, PHLPP1, PHOSPHO1, PHOSPHO2, PHPT1, PHRF1, PHTF1, PHTF2, PHYH, PHYHD1, PHYHIP,
PI16, PI4K2A, PI4KA, PIAS4, PIBF1, PICALM, PICK1, PICSAR, PIDD1, PIERCE1, PIERCE2, PIEZO2, PIF1, PIGA, PIGB, PIGBOS1, PIGC, PIGF, PIGG, PIGH, PIGK, PIGL, PIGN, PIGO, PIGO-AS1,
PIGP, PIGS, PIGT, PIGV, PIGW, PIGX, PIH1D1, PIH1D2, PIK3C2A, PIK3C3, PIK3CA, PIK3CA-DT, PIK3CD, PIK3CD-AS1, PIK3IP1, PIK3R1, PIK3R2, PIK3R3, PIK3R4, PIK3R5, PIKFYVE, PILRA, PILRB, PIM1, PIM2,
PIMREG, PINK1, PINX1, PIP4K2B, PIP4P1, PIP5K1A, PIP5K1B, PIP5KL1, PIPOX, PISD, PITPNA, PITPNC1, PITPNM1, PITPNM2, PITPNM3, PITRM1, PITX1, PITX2, PIWIL2, PIWIL4, PJA1, PJVK, PKD1, PKD1P6, PKHD1L1,
PKIA, PKIB, PKIG, PKM, PKMYT1, PKN2, PKNOX1, PKP3, PKP4, PKP4-AS1, PLA1A, PLA2G12A, PLA2G15, PLA2G4C, PLA2G4E-AS1, PLA2G6, PLAA, PLAAT2, PLAC8, PLAG1, PLAGL1, PLAT, PLAU, PLAUR, PLBD1,
PLBD2, PLCB1-IT1, PLCB2, PLCD3, PLCE1, PLCG1, PLCL2, PLCXD1, PLCXD2, PLCZ1, PLD1, PLD3, PLD6, PLEC, PLEK2, PLEKHA1, PLEKHA5, PLEKHA6, PLEKHB2, PLEKHF2, PLEKHG1, PLEKHG2, PLEKHH1, PLEKHH3, PLEKHJ1,
PLEKHM1, PLEKHM3, PLEKHO2, PLGRKT, PLIN3, PLIN4, PLK1, PLK2, PLK3, PLK4, PLK5, PLOD3, PLPBP, PLPP1, PLPP3, PLPP5, PLPP7, PLRG1, PLS1, PLSCR1, PLSCR3, PLSCR4, PLSCR4P1, PLTP, PLXNB1,
PLXNB3, PLXNC1, PLXND1, PMAIP1, PMCH, PMEL, PMEPA1, PMFBP1, PMP22, PMPCA, PMPCB, PMS1, PMS2, PMS2CL, PMS2P3, PMS2P4, PNISR, PNKD, PNKP, PNMA1, PNMA5, PNMA8C, PNN, PNOC, PNP,
PNPLA1, PNPLA2, PNPLA3, PNPLA4, PNPLA6, PNPLA8, PNPO, PNPT1, PNRC1, PNRC1-DT, PNRC2, POC1A, POC1B-GALNT4, POC5, PODXL, PODXL2, POFUT3, POFUT4, POGK, POGLUT1, POGLUT2, POGLUT3, POGZ, POLA2, POLB,
POLD1, POLD3, POLD4, POLDIP2, POLDIP3, POLE, POLE3, POLE4, POLG, POLG-DT, POLG2, POLH, POLI, POLK, POLL, POLM, POLQ, POLR1A, POLR1B, POLR1C, POLR1E, POLR1F, POLR1G, POLR1H, POLR1HASP,
POLR2B, POLR2C, POLR2E, POLR2F, POLR2F-AS1, POLR2G, POLR2H, POLR2I, POLR2J4, POLR2K, POLR2L, POLR2M, POLR3A, POLR3B, POLR3D, POLR3E, POLR3F, POLR3G, POLR3GL, POLR3K, POM121, POM121C, POMGNT1, POMP, POMT1,
POMT2, PON2, POP4, POP5, POP7, POR, PORCN, POT1, POU1F1, POU2AF1, POU2AF2, POU2F1, POU2F2, POU6F1, POU6F2, PPA1, PPA2, PPAN, PPAN-P2RY11, PPARD, PPARG, PPARGC1A, PPARGC1B, PPAT, PPATP1,
PPCDC, PPCS, PPEF1, PPFIA1, PPFIA2, PPFIA3, PPFIBP1, PPFIBP2, PPHLN1, PPIA, PPIAP57, PPIAP68, PPIB, PPID, PPIE, PPIEL, PPIG, PPIH, PPIL3, PPIL4, PPIP5K2, PPM1A, PPM1B, PPM1D, PPM1F,
PPM1G, PPM1H, PPM1K, PPM1K-DT, PPM1L, PPM1M, PPM1N, PPME1, PPP1CB, PPP1CC, PPP1R10, PPP1R12A, PPP1R12B, PPP1R12C, PPP1R13L, PPP1R14B, PPP1R14B-AS1, PPP1R15A, PPP1R15B, PPP1R16B, PPP1R1B, PPP1R1C, PPP1R2, PPP1R21, PPP1R2C,
PPP1R35, PPP1R37, PPP1R3D, PPP1R3E, PPP1R3F, PPP1R8, PPP1R9B, PPP2CA, PPP2CB, PPP2R1A, PPP2R1B, PPP2R2A, PPP2R2C, PPP2R2D, PPP2R3B, PPP2R5A, PPP2R5B, PPP2R5C, PPP2R5D, PPP2R5E, PPP3CA, PPP3CA-DT, PPP3CB-AS1, PPP3R1, PPP4C,
PPP4R1, PPP4R2, PPP4R3A, PPP4R3B, PPP4R3B-DT, PPP5C, PPP5D1P, PPP6C, PPP6R1, PPP6R3, PPT1, PPT2, PPT2-EGFL8, PPTC7, PPWD1, PQBP1, PRAF2, PRAMEF1, PRAMEF14, PRAMEF2, PRC1, PRCC, PRCD, PRCPP1, PRDM1,
PRDM10, PRDM11, PRDM2, PRDM6, PRDM8, PRDX1, PRDX2, PRDX3, PRDX4, PRDX5, PRDX6, PRECSIT, PRELID1, PRELID3B, PREP, PREPL, PRH1, PRH1-PRR4, PRICKLE1, PRICKLE2-AS3, PRICKLE3, PRIM2, PRKAA1, PRKAB1, PRKAB1-AS1,
PRKAG1, PRKAG2, PRKAR1A, PRKAR2A, PRKAR2B, PRKCE, PRKCG, PRKCH, PRKCI, PRKCSH, PRKCZ, PRKCZ-DT, PRKD1, PRKD2, PRKG1, PRKG2, PRKN, PRKRA, PRKRIP1, PRMT1, PRMT2, PRMT2IP, PRMT3, PRMT5, PRMT5-DT,
PRMT7, PRMT9, PRNP, PROCA1, PROCR, PRORSD1P, PROSER3, PRPF18, PRPF19, PRPF31, PRPF38A, PRPF4, PRPF40A, PRPF40B, PRPF6, PRPF8, PRPSAP1, PRPSAP2, PRR11, PRR13, PRR14, PRR14L, PRR15, PRR3, PRR4,
PRR5L, PRR7, PRRC1, PRRC2A, PRRC2C, PRRG2, PRRG4, PRRT1, PRRT2, PRRT3, PRSS12, PRSS16, PRSS2, PRSS23, PRSS27, PRSS3, PRSS30P, PRSS3P4, PRUNE1, PRUNE2, PRX, PRXL2B, PSD2-AS1, PSD3, PSEN1,
PSENEN, PSG1, PSG11, PSG4, PSG5, PSG6, PSIP1, PSKH2, PSMA1, PSMA2, PSMA3, PSMA3-AS1, PSMA4, PSMA5, PSMA6, PSMB1, PSMB10, PSMB3, PSMB4, PSMB5, PSMB6, PSMB7, PSMB8, PSMB9, PSMC1,
PSMC1P3, PSMC2, PSMC3, PSMC3IP, PSMC4, PSMC5, PSMC6, PSMD1, PSMD11, PSMD12, PSMD13, PSMD14, PSMD14-DT, PSMD2, PSMD3, PSMD4, PSMD5, PSMD6, PSMD7, PSMD7-DT, PSMD8, PSMD9, PSME2, PSME2P3, PSME3,
PSME4, PSMF1, PSMG1, PSMG2, PSMG3, PSMG3-AS1, PSMG4, PSORS1C1, PSPC1, PSPH, PSRC1, PSTK, PTAFR, PTAR1, PTBP1, PTCD1, PTCD2, PTCD3, PTCH1, PTDSS1, PTDSS2, PTEN, PTER, PTGER4, PTGES2,
PTGES3, PTGES3L, PTGES3L-AARSD1, PTGR1, PTGR2, PTH, PTK2, PTK2B, PTK6, PTK7, PTMA, PTMS, PTOV1, PTP4A1, PTP4A2, PTPA, PTPDC1, PTPMT1, PTPN1, PTPN11, PTPN12, PTPN13, PTPN14, PTPN18, PTPN2,
PTPN20, PTPN21, PTPN22, PTPN23, PTPN23-DT, PTPN4, PTPN6, PTPRA, PTPRB, PTPRC, PTPRD, PTPRF, PTPRG-AS1, PTPRK, PTPRN2, PTPRO, PTPRQ, PTPRS, PTPRU, PTPRZ1, PTRH1, PTRH2, PTRHD1, PTS, PTTG1,
PUF60, PUM1, PUM2, PUM3, PURA, PURB, PURG, PURPL, PUS1, PUS10, PUS7, PUS7L, PVALB, PVR, PVRIG, PVT1, PWP1, PWWP2A, PWWP3A, PXMP2, PXN-AS1, PXT1, PXYLP1, PYCR1, PYCR2,
PYCR3, PYGB, PYGO2, PYM1, QARS1, QKI, QNG1, QPCTL, QRFPR, QRICH1, QRSL1, QSOX2, QTGAL, QTMAN, QTRT1, QTRT2, R3HCC1, R3HCC1L, R3HDM1, R3HDM2, R3HDM2-DT, R3HDML-AS1, RAB10, RAB11A, RAB11B,
RAB11FIP1, RAB11FIP2, RAB11FIP3, RAB11FIP5, RAB12, RAB13, RAB14, RAB18, RAB1A, RAB21, RAB22A, RAB23, RAB25, RAB26, RAB27A, RAB28, RAB29, RAB2A, RAB30, RAB30-DT, RAB33B, RAB33B-AS1, RAB34, RAB35, RAB37,
RAB39B, RAB3D, RAB3GAP1, RAB3GAP2, RAB3IL1, RAB40C, RAB43, RAB4A, RAB4B, RAB5A, RAB5B, RAB5C, RAB5IF, RAB6A, RAB6C-AS1, RAB7A, RABEP2, RABEPK, RABGAP1, RABGAP1L, RABGAP1L-AS1, RABGAP1L-DT, RABGEF1, RABGGTA, RABGGTB,
RABIF, RABL2A, RABL3, RABL6, RACGAP1, RACK1, RAD1, RAD17, RAD18, RAD23A, RAD23B, RAD50, RAD51, RAD51-AS1, RAD51AP1, RAD51AP2, RAD51B, RAD51C, RAD51D, RAD52, RAD54B, RAD54L, RAD9A, RAD9B, RAE1,
RAET1K, RAET1L, RAET1M, RAF1, RAG1, RAI1, RAI14, RALA, RALGAPA1, RALGAPA2, RALGAPB, RALGDS, RALY, RALYL, RAMAC, RAMP1, RAN, RANBP1, RANBP10, RANBP2, RANBP3, RANBP3-DT, RANBP6, RANBP9, RAP1B,
RAP1GAP2, RAP1GDS1, RAP2A, RAP2B, RAP2C, RAP2C-AS1, RAPGEF2, RAPGEF3, RAPGEF4, RAPGEF5, RAPGEF6, RARA, RARB, RARG, RARS1, RARS2, RASA1, RASAL2, RASAL2-AS1, RASGRF1, RASGRP1, RASGRP3, RASSF1, RASSF1-AS1, RASSF2,
RASSF4, RASSF5, RASSF7, RASSF8, RAVER1, RB1, RB1-DT, RB1CC1, RBAK, RBAK-RBAKDN, RBBP4, RBBP5, RBBP6, RBBP7, RBBP8, RBBP8-AS1, RBBP9, RBCK1, RBFA, RBFOX2, RBFOX3, RBIS, RBKS, RBL1, RBM10,
RBM11, RBM12, RBM12B, RBM12B-DT, RBM14, RBM14-RBM4, RBM15, RBM15-AS1, RBM15B, RBM17, RBM18, RBM19, RBM20, RBM22, RBM23, RBM24, RBM25, RBM26, RBM26-AS1, RBM27, RBM27-POU4F3, RBM28, RBM3, RBM33, RBM34,
RBM39, RBM4, RBM42, RBM44, RBM45, RBM47, RBM48, RBM4B, RBM5, RBM6, RBM7, RBM8A, RBMS2, RBMX, RBMX2, RBMXL3, RBP1, RBP4, RBPJ, RBPJL, RBPMS, RBPMS-AS1, RBSN, RBX1, RC3H1,
RC3H1-DT, RC3H2, RCAN1, RCAN2, RCAN2-DT, RCBTB2, RCC1, RCC1L, RCC2P1, RCCD1, RCE1, RCHY1, RCL1, RCN1, RCN2, RCN3, RCOR1, RCOR3, RDH10-AS1, RDH11, RDH13, RDM1, REC8, RECQL, RECQL5,
REEP3, REEP4, REEP5, REEP6, REL, REL-DT, RELA, RELB, RELCH, RELN, REM2, REPIN1, REPS1, RERE, RESF1, REST, RETREG1, RETREG2, RETREG3, RETSAT, REV1, REV3L, REX1BD, REXO1, REXO2,
REXO4, REXO5, RFC1, RFC2, RFC3, RFC4, RFC5, RFESD, RFK, RFT1, RFTN1, RFWD3, RFX1, RFX2, RFX3, RFX5, RFX5-AS1, RFX8, RFXANK, RGL1, RGL2, RGL4, RGMB, RGMB-AS1, RGPD4-DT,
RGPD8, RGS12, RGS16, RGS2, RGS20, RGS3, RGS5, RGS6, RGS9, RGS9BP, RGSL1, RHAG, RHBDD2, RHBDD3, RHBDF1, RHBDF2, RHBDL3, RHBG, RHCE, RHEB, RHEX, RHNO1, RHOA, RHOB, RHOC,
RHOF, RHOG, RHOH, RHOJ, RHOQ, RHOT2, RHOXF1-AS1, RHPN1, RHPN1-AS1, RIBC1, RIBC2, RIC3, RIC8A, RIC8B, RIF1, RIGI, RIIAD1, RILP, RIMKLB, RIMOC1, RIMS2, RIN1, RIN2, RING1, RINT1,
RIOK1, RIOK2, RIOK3, RIOX1, RIOX2, RIPK2, RIPK3, RIPK4, RIPOR2, RIT1, RITA1, RLF, RLIG1, RLIM, RMC1, RMDN1, RMDN2, RMDN3, RMI1, RMI2, RMND1, RMND5A, RMND5B, RMP24, RMRP,
RMST, RN7SK, RN7SKP114, RN7SKP127, RN7SKP175, RN7SKP192, RN7SKP193, RN7SKP195, RN7SKP206, RN7SKP222, RN7SKP241, RN7SKP270, RN7SKP32, RN7SKP50, RN7SKP54, RN7SKP56, RN7SKP82, RN7SL1, RN7SL121P, RN7SL134P, RN7SL2, RN7SL222P, RN7SL244P, RN7SL254P, RN7SL293P,
RN7SL3, RN7SL307P, RN7SL342P, RN7SL346P, RN7SL363P, RN7SL36P, RN7SL371P, RN7SL382P, RN7SL38P, RN7SL404P, RN7SL411P, RN7SL414P, RN7SL418P, RN7SL45P, RN7SL468P, RN7SL472P, RN7SL518P, RN7SL521P, RN7SL525P, RN7SL559P, RN7SL592P, RN7SL672P, RN7SL684P, RN7SL688P, RN7SL692P,
RN7SL784P, RN7SL786P, RN7SL820P, RN7SL832P, RNA5SP146, RNA5SP152, RNA5SP155, RNA5SP168, RNA5SP186, RNA5SP194, RNA5SP21, RNA5SP248, RNA5SP266, RNA5SP283, RNA5SP350, RNA5SP353, RNA5SP388, RNA5SP40, RNA5SP406, RNA5SP48, RNA5SP481, RNA5SP493, RNA5SP60, RNA5SP68, RNA5SP87,
RNA5SP89, RNA5SP95, RNASE4, RNASE6, RNASEH1, RNASEH1-DT, RNASEH2A, RNASEH2C, RNASEK, RNASEK-C17orf49, RNASET2, RND1, RND2, RND3, RNF10, RNF103, RNF103-CHMP3, RNF11, RNF111, RNF113A, RNF115, RNF121, RNF123, RNF126, RNF13,
RNF130, RNF135, RNF138, RNF139, RNF139-DT, RNF14, RNF141, RNF145, RNF148, RNF149, RNF150, RNF152, RNF157, RNF157-AS1, RNF166, RNF168, RNF169, RNF175, RNF181, RNF183, RNF185, RNF187, RNF19A, RNF19B, RNF20,
RNF207, RNF212, RNF212B, RNF213, RNF216, RNF217-AS1, RNF220, RNF25, RNF26, RNF31, RNF32, RNF32-DT, RNF34, RNF38, RNF4, RNF40, RNF41, RNF43, RNF44, RNF5, RNF6, RNF7, RNFT1, RNFT1-DT, RNFT2,
RNGTT, RNGTTP1, RNH1, RNMT, RNPC3, RNPC3-DT, RNPEPL1, RNPS1, RNU1-1, RNU1-108P, RNU1-119P, RNU1-155P, RNU1-19P, RNU1-2, RNU1-21P, RNU1-23P, RNU1-55P, RNU1-78P, RNU1-8P, RNU11, RNU12, RNU2-17P, RNU2-2, RNU2-55P, RNU2-63P,
RNU2-6P, RNU4-1, RNU4-17P, RNU4-2, RNU4-29P, RNU4-38P, RNU4-39P, RNU4-60P, RNU4-64P, RNU4-75P, RNU4-83P, RNU4-86P, RNU4ATAC, RNU5A-1, RNU5A-8P, RNU5B-1, RNU5B-4P, RNU5D-1, RNU5E-1, RNU5E-4P, RNU5E-6P, RNU5F-1, RNU5F-8P, RNU6-1013P, RNU6-1039P,
RNU6-1075P, RNU6-107P, RNU6-1110P, RNU6-1129P, RNU6-1149P, RNU6-114P, RNU6-1160P, RNU6-1195P, RNU6-1196P, RNU6-1203P, RNU6-1218P, RNU6-1228P, RNU6-1236P, RNU6-1262P, RNU6-1288P, RNU6-1301P, RNU6-1325P, RNU6-159P, RNU6-160P, RNU6-163P, RNU6-165P, RNU6-188P, RNU6-198P, RNU6-2, RNU6-218P,
RNU6-231P, RNU6-259P, RNU6-269P, RNU6-27P, RNU6-289P, RNU6-312P, RNU6-316P, RNU6-327P, RNU6-351P, RNU6-354P, RNU6-358P, RNU6-383P, RNU6-411P, RNU6-445P, RNU6-451P, RNU6-456P, RNU6-466P, RNU6-481P, RNU6-486P, RNU6-502P, RNU6-517P, RNU6-525P, RNU6-528P, RNU6-573P, RNU6-580P,
RNU6-596P, RNU6-643P, RNU6-665P, RNU6-672P, RNU6-675P, RNU6-7, RNU6-707P, RNU6-757P, RNU6-789P, RNU6-797P, RNU6-821P, RNU6-823P, RNU6-835P, RNU6-839P, RNU6-859P, RNU6-871P, RNU6-883P, RNU6-9, RNU6-919P, RNU6-929P, RNU6-951P, RNU6-952P, RNU6-968P, RNU6-982P, RNU6ATAC,
RNU6ATAC11P, RNU6ATAC4P, RNU7-1, RNU7-102P, RNU7-105P, RNU7-171P, RNU7-27P, RNU7-38P, RNU7-59P, RNU7-60P, RNU7-70P, RNVU1-14, RNVU1-15, RNVU1-19, RNVU1-2, RNVU1-21, RNVU1-22, RNVU1-23, RNVU1-24, RNVU1-26, RNVU1-27, RNVU1-28, RNVU1-2A, RNVU1-3, RNVU1-31,
RNVU1-34, RNVU1-4, RNVU1-6, RNVU1-7, RNY1, RNY1P5, RNY3P11, RO60, ROBO3, ROCK1P1, ROCK2, ROM1, RORA, RORA-AS1, RP9, RPA2, RPA3, RPAIN, RPAP1, RPAP2, RPAP3, RPE, RPF1, RPF2, RPGR,
RPGRIP1, RPGRIP1L, RPIA, RPL10, RPL10A, RPL11, RPL12, RPL12P49, RPL12P5, RPL13, RPL13A, RPL13AP17, RPL14, RPL15, RPL15P13, RPL17, RPL17-C18orf32, RPL18, RPL18A, RPL19, RPL21, RPL21P18, RPL21P25, RPL21P75, RPL22,
RPL22L1, RPL22P18, RPL22P19, RPL23, RPL23A, RPL23AP5, RPL23AP6, RPL23AP7, RPL23AP79, RPL23AP85, RPL24, RPL26, RPL26L1, RPL26L1-AS1, RPL26P19, RPL26P4, RPL27, RPL27A, RPL27P4, RPL28, RPL29, RPL3, RPL30, RPL30P12, RPL31,
RPL31P2, RPL31P29, RPL31P30, RPL32, RPL32P23, RPL32P3, RPL34, RPL34-DT, RPL35, RPL35A, RPL35AP17, RPL36, RPL36A, RPL36A-HNRNPH2, RPL36AL, RPL36AP48, RPL36P10, RPL37, RPL37A, RPL37A-DT, RPL37AP6, RPL38, RPL39, RPL39L, RPL4,
RPL41, RPL5, RPL6, RPL7, RPL7A, RPL7AP26, RPL7AP54, RPL7AP60, RPL7AP74, RPL7AP83, RPL7L1, RPL7L1P21, RPL7L1P8, RPL7P30, RPL7P50, RPL8, RPL8P5, RPL9, RPL9P32, RPLP0, RPLP0P11, RPLP0P5, RPLP0P6, RPLP1, RPLP1P3,
RPLP2, RPLP2P4, RPN1, RPN2, RPP14, RPP21, RPP40, RPPH1, RPRD1A, RPRD1B, RPRD2, RPS10, RPS10-NUDT3, RPS10P23, RPS10P6, RPS11, RPS12, RPS13, RPS14, RPS15, RPS15A, RPS15AP11, RPS15AP12, RPS15AP14, RPS15AP23,
RPS16, RPS17, RPS17P12, RPS17P15, RPS18, RPS19, RPS19BP1, RPS19P2, RPS2, RPS20, RPS20P28, RPS21, RPS21-DT, RPS21P5, RPS23, RPS24, RPS25, RPS25P7, RPS26, RPS26P59, RPS27, RPS27A, RPS27AP4, RPS27AP5, RPS27L
